GO term: GCA codon-amino acid adaptor activity
Species: Drosophila melanogaster
Database: Gene Ontology annotations
Description: A triplet codon-amino acid adaptor activity that recognizes a GCA codon.
Identifier: GO:0033455
Parent terms: is a triplet codon-amino acid adaptor activity
Aspect: molecular function
Evidence codes: ISM sequence model

Genes annotated directly (3):
- mt:tRNA:Ala-TGC (mitochondrial transfer RNA:Alanine-TGC): enables, ISM PMID:18957446
- tRNA:Ala-TGC-2-1 (transfer RNA:Alanine-TGC 2-1): enables, ISM PMID:26673694
- tRNA:Ala-TGC-1-1 (transfer RNA:Alanine-TGC 1-1): enables, ISM PMID:26673694
